Organism: Homo sapiens
Source: Harmonizome dataset HMDB Metabolites of Enzymes
Set type: metabolite
Association: protein-metabolite associations by manual literature curation
Measurement: association by literature curation

Genes (34):
APOA1, APOA4, APOA5, APOB, APOC3, APOE, CD36, CEL, CES1, CETP, CPT1A, CPT1B, CPT2, DGAT1, DGAT2, LIPA, LIPC, LIPE, LIPF, LIPG, LPL, MGLL, MOGAT1, MOGAT2, MOGAT3,
MTTP, P4HB, PLB1, PNLIP, PNLIPRP1, PNLIPRP2, PNPLA3, PNPLA4, SLC27A1

Set: TG(22:4(7Z,10Z,13Z,16Z)/22:1(13Z)/18:3(9Z,12Z,15Z))
Link: http://www.hmdb.ca/metabolites/HMDB54759
